Organism: Mus musculus
Source: Gene Ontology annotations
Aspect: biological process
Evidence codes: IGI genetic interaction; IMP mutant phenotype

Genes annotated directly (3):
- Kitl (kit ligand): acts upstream of or within, IGI with Il3 (positively regulates myeloid leukocyte differentiation) PMID:1375116; IGI with Il3 (positively regulates myeloid leukocyte differentiation) PMID:7690439
- Cd101 (CD101 antigen): acts upstream of or within, IMP PMID:21613616
- Il3 (interleukin 3): acts upstream of or within, IGI with Kitl (positively regulates myeloid leukocyte differentiation) PMID:1375116; IGI with Kitl (positively regulates myeloid leukocyte differentiation) PMID:7690439

Further genes annotated to more specific terms (76):
Gpr68, Ccl5, Ror2, Jun, Id2, Pou4f2, Ikzf1, Runx1, Gsk3b, Dcstamp, Slc9b2, Zfp36l1, Ppp3ca, Lif, Fes, Tesc, Ca2, Fos, Ccl9, Nedd9, Trib1, Tyrobp, Rb1, Coro1c, Tnf,
Pou4f1, Tnfsf11, Traf6, Lef1, Tnfrsf11a, Ppargc1b, Tmem64, Calca, Asxl2, Ripk1, Prkca, Rptor, Ifng, Stat5a, Ccr1l1, Il20, Tgfb1, Ocstamp, Il12b, Notch2, Evi2b, Mir223, Il23a, Hcls1, Tm4sf19,
Ninj1, Acin1, Il17a, Pla2g3, Gnas, Ccr1, Il34, Cd74, Csf1r, Klf10, Fadd, Casp8, Ccl3, Dlk1, Il5, Ctnnbip1, Rab44, Hax1, Cd4, Hsf1, Creb1, Csf1, Gfi1b, Itgam, Eeig1,
Trem2

GO term: positive regulation of myeloid leukocyte differentiation
Any process that activates or increases the frequency, rate, or extent of myeloid leukocyte differentiation.
Identifier: GO:0002763
Synonyms: up regulation of myeloid leukocyte differentiation; up-regulation of myeloid leukocyte differentiation; upregulation of myeloid leukocyte differentiation
Parent terms: is a regulation of myeloid leukocyte differentiation; is a positive regulation of myeloid cell differentiation; is a positive regulation of leukocyte differentiation
Regulates: positively regulates myeloid leukocyte differentiation
Child terms with annotated genes: positive regulation of granulocyte differentiation (11); positive regulation of macrophage differentiation (15); positive regulation of monocyte differentiation (10); positive regulation of osteoclast differentiation (42); positive regulation of mast cell differentiation (3)
